Human coronavirus OC43: curated Gene Ontology annotations
Source: UniProt-GOA
Evidence codes: IMP mutant phenotype; ISS sequence or structural similarity; NAS non-traceable author statement; TAS traceable author statement

membrane (cellular component, GO:0016020)
- S (Spike glycoprotein): located in, NAS PMID:8317096

viral envelope (cellular component, GO:0019031)
- S: located in, NAS PMID:8317096

carbohydrate binding (molecular function, GO:0030246)
- S: enables, NAS PMID:8317096

cysteine-type deubiquitinase activity (molecular function, GO:0004843)
- 1a (Replicase polyprotein 1a): enables, ISS

host cell surface receptor binding (molecular function, GO:0046789)
- S: enables, TAS PMID:11162792

methyltransferase cap1 activity (molecular function, GO:0004483)
- rep (Replicase polyprotein 1ab): enables, ISS

sialate O-acetylesterase activity (molecular function, GO:0001681)
- HE (Hemagglutinin-esterase): enables, ISS

fusion of virus membrane with host plasma membrane (biological process, GO:0019064)
- S: involved in, TAS PMID:11162792

viral life cycle (biological process, GO:0019058)
- HE: involved in, IMP PMID:23283955
